Gene set: lymphoma cell
Species: Homo sapiens
Database: Harmonizome dataset TISSUES Text-mining Tissue Protein Expression Evidence Scores
Description: A tumor cell of lymphoid tissue. (BRENDA Tissue and Enzyme Source Ontology, BTO_0000785)
Set type: tissue
Association: protein-tissue associations from automated text-mining of biomedical literature
Measurement: association by text-mining

Genes (1645):
CNTN5, IL2, CD4, TNF, MAPRE1, CASP3, IFNA1, FCGR1A, ICAM1, BCL2L1, CD19, MAPRE2, IL1B, ANXA5, CLIP1, ALK, CASP8, PARP1, JUN, ITGAM, CD5, BAX, NCAM1, NFKBIA, TP53,
VCAM1, CD22, CSF2, CD40, MYC, THY1, IL1A, AKT1, BCL6, CDKN1A, HLA-B, BCL2, IL2RA, XIAP, BCR, CASP9, IL4, LYN, IL6, TNFSF10, CCND1, ITGA4, FASLG, PRF1, PDLIM7,
ERVW-1, ITGAL, TFRC, FN1, CD7, HBZ, TGFB1, SYK, SELE, PLA2G1B, DCTN1, CD79A, KAT5, TIA1, B2M, PLAU, ASRGL1, MMP10, PRL, NPM1, REL, PLA2G4A, FOS, CADM1, PLG,
SRC, STAT1, HDAC9, CD38, CDK2, CARD17P, STAT3, TK1, CD44, GZMB, BIRC5, GNG8, NOB1, IGHV3-30, C5AR1, CD40LG, HLA-A, MMP9, TNFRSF1A, CD34, CXCL8, HSPA4, LCK, FADD, BCL2L11,
FCER2, CAT, CD86, CR2, IFNA2, MAPK8, TOP1, CD80, CCR5, TF, COLQ, CD59, CD55, IL10, PTPN11, NR3C1, TNFRSF8, CD37, TRAC, SCARB1, IFNB1, AIFM1, TLR4, BIRC3, PTGS2,
CDKN1B, IRF1, LPO, CD58, SOD2, CDK4, B3GAT1, PTPN3, LYZ, BIRC2, CD79B, ALB, CCL2, TNFSF8, ACOT1, ABCB1, JUND, TMEM132D, IVL, PTPRD, DECR1, DIABLO, PTPN12, RELB, MRPL50,
CD36, FUT4, CD14, LDB3, FGR, DCK, CEP97, CDA, RELA, SCARB2, MTOR, H3-7, CR1, APC, PLCG1, H3-3B, H3-3A, JAK2, SPTB, CDK6, TAT, GNA15, IL9, CTSG, TYMS,
CLASP2, GNA11, HSP90AA1, CEBPE, CDK1, RARA, DHDH, CCND2, PAX5, BCL3, CD74, STAT6, ADCY2, CXCL9, CD33, BTK, IL5, EGR1, PON2, SMPD2, CIITA, ITGA5, CALM3, CALM2, CALM1,
NFKBIB, IFNG, H2AC20, H2AC18, H2AC19, ODC1, STAT2, CCND3, CCL3, APOBEC3G, ELANE, HRAS, PTPRC, F3, LAMP1, ATM, IL3, IFNAR2, MAPK14, PTPA, NOS2, ITGB2, JAK1, CDKN2A, TNFSF13B,
LTA, CSF1R, HDAC1, CACNA2D4, RAC1, PLAUR, FYN, ICAM3, SELL, KIF18B, LGALS7, RAC3, BSG, CASP2, CD69, NFAT5, PLA2G6, FCGR2A, CFI, GSTA2, TRAF3, HCK, GSTA1, GSTA3, CD81,
GSTA4, AICDA, DHFR, TXN, C1QBP, PLA2G2A, APOE, ASNS, APAF1, CD209, CHMP5, SEBOX, CD46, MMP1, DNTT, ABCA1, CXCL12, CD8B, SERPINB2, ANXA1, CENPV, ASCC2, ZBTB16, SLAIN2, TPP2,
HPRT1, CFLAR, CCNB1, KLRK1, STAP2, ADA, CBL, BLK, RNASEH2A, RNASEL, MYB, ACTG1, TIMP1, CD68, LSP1, GPR176, MPO, ACP3, BECN1, BACH2, GRB2, CREB1, MRC1, HLA-C, CYCS,
HDAC6, TYK2, HLA-DRB1, IL1RN, FTH1, MYBL1, VIL1, CSF3R, LPL, PHYH, TRAF5, TLR2, ACTB, JAK3, HSPD1, STX18, ETS1, CD276, CRKL, DNMT1, MTAP, SRSF1, JUNB, ZHX2, FTL,
CASP7, CHEK1, FMN1, HLA-E, RBPJ, IRF2, MS4A1, TUBA1A, INS, GAPDH, CALR, PML, PPARG, FUT7, GLB1, IFNA4, NOTCH1, COA8, RPS6KB1, MMP2, MDM2, TLR9, RB1, DOK2, TNFRSF1B,
MTUS2, SP1, CCR7, CD247, DNMT3B, MYD88, CLASP1, ENGASE, ALOX5, IL15, CCL17, PXN, HSPA9, CD9, RFXANK, STK16, YY1, ADAM17, MAPK3, CCL13, WT1, CTSB, MACF1, GPX1, TSPO,
SERPINB1, PTPRO, FCGR2B, SPN, MGAT5, CD3D, CD48, MNT, PLCG2, APOB, PRAME, H4C3, H4C2, H4C1, H4C6, H4C5, H4C4, H4C12, H4C11, H4C9, H4C8, H4C15, H4C14, H4C13, H4C16,
DNMT3A, ZNF75CP, LGALS1, MMP11, DNAH8, PCNA, VAV1, SRGN, GPX4, AURKB, IFNAR1, ATL2, CTLA4, CDC42, VEGFA, CDC25C, TRIM22, HMGB1, INSR, BLNK, GPX5, TYMP, CXCR4, NUCLEOLIN, C1R,
ICAM2, TRAF1, MAF, DAPK2, PRLR, SDC1, CHKA, ZNF75A, ALPG, SELP, ALPL, AMER2, C3AR1, ALPP, ENO1, HDAC3, PRKDC, LAMP2, H2BC7, H2BC4, MAP4, TLR3, CTSD, CTRL, IQGAP1,
CCNA1, ANK1, OAT, MAPK1, PAX2, IRF7, CFH, CCL3L1, FPR1, C3, CD2, PDE4A, LY96, RNASE1, PCLAF, ATR, HLA-G, HPSE, PTPN6, MIDEAS, IL18, TGFB2, NUP88, DCTD, CD53,
PNP, CKLF, MGAM, CSN1S1, GABARAP, MYEOV, CFP, M6PR, GZMA, SPI1, PLSCR1, IRF4, CD52, FOXP3, CD3G, SOCS3, EIF4EBP1, TERT, CXCL10, HDAC8, CCR1, H1-5, CHL1, PTHLH, CD24,
ABL1, VDR, ZCCHC7, PLA2G10, HMOX1, SIRT1, LGALS3, JADE3, CTSS, TREM1, PPP2CA, TIAM1, TMEM11, CD93, HAMP, EFHD2, LYAR, PRTN3, MXI1, CXCR5, IGHV4-34, CCNT1, MS4A7, RAB5B, IL9R,
FLT1, TRADD, CD70, IL21R, GALK1, CCL5, IL7, C1S, GATA3, PRDM1, ADSS2, ANPEP, PTEN, IFNGR1, PPP1CA, MADCAM1, GATAD2A, MMP12, MOGS, GLIS2, HIF1A, H2BC26, H2BC18, FGFR1, H2BC9,
H2BC5, IFNA8, GUSB, GAS2, WDR76, MAPK9, STIM1, H2BC1, CKAP5, PICALM, ADCY9, MCRIP2, LGTN, ULBP1, H2AX, HABP4, MNDA, XRCC4, ADCY7, RAB8A, CASP6, LTF, RGS1, RNF7, CCR8,
ADRB2, ERV3-1, MYO18A, BCL10, DTYMK, FCGR3A, ST6GAL1, ISG15, GCSAM, ADCY4, RIPK1, PLEKHA2, CRIPT, FLT3, IGH, RAC2, PDE6D, NDRG2, FUT9, CXCL13, SMUG1, KLRA1P, POLDIP3, HSPA8, LARP1B,
CD82, LEF1, CXCR3, EIF4E, ITGA2, HDAC2, CRP, PNPLA2, PPEF1, IFNA17, NT5E, CD27, P2RX7, LPA, FBXW7, CD6, CSH2, CEL, IL6R, BCL2A1, TOP3A, B3GNT5, CDC25B, PIK3IP1, EZH2,
SLC11A1, IFI16, NELFCD, PKN1, CCR3, COPS5, NFKB2, IGHV4-39, IFNA7, TLR1, NFKBIE, AGFG2, ADCY5, DIAPH2, MBTPS1, CA12, DUT, CD63, CANX, CDC25A, HYLS1, TMEM209, PTPN13, PLAT, DEK,
ADCY8, ART5, PTAFR, PPP1CC, ADCY1, IPO4, FES, ADCY3, IL1R1, MXD4, AHR, PPP3CA, REV3L, KMT2A, CCR2, IKBKB, HRH2, SMPD1, CEBPB, LCP2, IGLC2, GC, TOP2B, TRIO, IFIT3,
INPP5D, DNASE1, MYBBP1A, ANXA2, AK6, FGF2, CXCL6, TRBV23-1, IGHV5-51, PLA2G5, SERPINA2, IDH2, PI3, TIMP2, RPL7, DPAGT1, MERTK, PPP6C, ULBP3, MEIS1, ROR1, KIF4A, HBA1, CD47, STMN1,
MAP2, FAS, NOS3, CTSL, KAT2B, RIT1, CKB, SERPINB6, IGHV1-2, CPA6, IRF3, YBX1, KIF17, MISP, PRDX5, PPP5C, PPP3CC, MAPRE3, DDX56, PLK1, ARHGDIA, PPP2CB, RARS1, HDAC4, HBA2,
CKAP2, CARD11, GNG10, LRPAP1, KIF2C, PTGS1, PIGA, MAX, CPB1, AHCY, ARGLU1, RCC1, DAP, TNFRSF6B, DDIT4L, MAPKAPK2, TNFSF9, AGBL2, LDHB, IFNA21, SLC40A1, ZNF45, GSTP1, FCGR1CP, PPP1CB,
ADCY10, MLLT10, MGAT4C, KLF2, NXF1, STAT5A, TCF3, SERPINA4, NELFB, KLRD1, SGO2, GNLY, LGALS7B, IFT122, PPP3CB, SELPLG, CDC37, PPP1R14A, KRAS, XPO1, DDIT4, NUP214, MALT1, A4GALT, LDLR,
IGKV3-15, TCL1A, CSH1, DLL1, CDK9, PMAIP1, F2R, XBP1, TGM1, KNTC1, NBPF9, NBPF15, APOA1, ADK, HSF1, RGMA, IGF1, MRAP, EIF4EBP2, ATAD3B, GFI1, IFNA10, CLEC12A, PTGDS, SKAP1,
RASGRP1, ADCY6, MICA, NPRL3, ITPR1, ESR1, EFEMP1, HADHA, PKN2, SCYL1, NDRG1, CAST, ATF2, CD163, DNM2, MYDGF, GTF2B, RAG1, NBPF10, CD28, CSNK2A1, GPR15, GSR, TNFSF15, PPARA,
PEF1, PAK1, OR10A4, SPHK1, CSF3, PCSK9, PON1, UCK1, ATF7, ZCRB1, GRWD1, ATG5, PAPSS1, UCKL1, OAS1, CSF1, PLK3, IMPDH1, GASK1B, NR0B2, CNTN2, CSNK1G3, PTS, PSMC6, FUT6,
EIF2S1, ART1, BST2, F2, CLEC4M, ULBP2, PPP4C, LTC4S, SMAD3, IRF9, SERPINF2, SKP2, AFP, MX1, DPP4, MAPT, FEM1A, NQO1, PLEK, SNRPB2, MKI67, CNR1, SRP19, MBP, ESYT1,
APRT, UHRF1, PRAM1, B3GNT4, IRF8, BTG2, SRI, MBD3, CCL1, MYLK, NEK6, RPS6KA1, TNFRSF14, ITGAX, MECP2, KLRB1, ATIC, NDUFB1, TNFRSF10B, MRO, FUT1, MMP7, PLD2, PTPRA, CCL21,
PTPRU, RARRES1, UCK2, AIM2, EIF2AK2, FGF19, MXD1, SH3KBP1, GPR4, KIR2DL3, CST7, CRNN, SOCS2, CD72, NUMBL, ZNF324, MAP4K1, CLTA, RMDN2, PDCD6IP, CSN2, LAT, AMER3, BMI1, SPIB,
ZBTB24, TACC3, SST, RNLS, APOBEC3B, CTSZ, PDE4DIP, FOXP1, RUNX1, NOMO1, IRAK2, HSPA6, IRAK1, PDXK, FERMT3, ESAM, B3GNT1, SH2D1A, CAMP, CXCR2, IL13, HSP90B1, RXRA, SLC35B2, FUT3,
FUT5, PAFAH1B1, TERF1, IFIT1, GANAB, ABCC3, VIPR2, CISH, RHPN1, FDPS, MIR17, S100A9, CYP1A1, ABCC1, CTSC, REXO4, CCL4, JAM3, KLHL25, SDC2, LPXN, FCER1G, LGALS9, PDCD2, POU2AF1,
EZR, THYN1, LGALS4, MLPH, CCL22, CD200, RAP1A, PIM2, POMC, CST9, UPP1, MEF2D, UBN1, RFTN1, ERBB2, ITGB7, YJU2B, TBX21, FOSL1, DNASE2, ABCG1, EBF1, MGP, ITGA6, SCARF1,
DDIT3, FMNL1, VIPR1, LATS1, GHDC, SAMHD1, PTGDR, TNFSF11, ARHGAP32, ZNF304, EGR2, LY75, PGM3, P4HB, INA, GZMM, ATF3, GSK3B, CDR1, C1QL3, SRRM1, YIPF5, ITGB1, PREB, FBXO9,
AHCYL2, VPREB3, IMPDH2, CEP164, RAB27A, VCL, MAN2B2, CD83, HOXA10, MGMT, TNFRSF21, P2RY2, DDX10, ITGA2B, DAPP1, CCL27, MSH2, POLA1, SKAP2, PPP2R3C, DPP9, NOTCH4, MST1R, TRAF4, HMGCR,
HOXB2, LBR, PBX1, SERPINB9, HLA-DRB4, CYLD, FAAH, LAIR1, ABCE1, TLR7, IL4R, GRHL1, TCN2, IL2RG, VSIR, CD200R1, SCGB1D1, CD226, TSSK3, CIB1, SPACA3, AKAP8, MMP8, EIF2AK3, THBS1,
ARHGEF2, MYCL, SLC2A1, CLCF1, MAP2K4, CASP4, CD8A, CCNG2, SNX19, FGFR3, H2BC6, H2BC10, SERPINA9, CCL8, MATR3, NOTCH3, ACTA1, HBEGF, USF2, NGF, EGFR, CHMP2A, ANG, CENPH, POLM,
MAP3K14, SOX4, CENPC, HIGD1A, BUB1B, KHDRBS1, LAMC3, DNASE1L3, POLL, CD99, ZW10, ANOS1, CENPU, KMT2B, ZNF280A, FAF1, WARS1, ANAPC5, AHCYL1, DFFA, FAM120C, RAD18, PIGO, SRP72, BCL7A,
KIF22, PIGL, HEMGN, EVI2A, CENPE, CENPT, DIS3L, NUGGC, TNFAIP3, RECQL4, REV1, UNG, PCIF1, RAD21, XRCC6, MS4A4A, FANCD2, RPS6, RAG2, EEF2, AP5M1, CDKL5, MRAS, SHMT1, CEP43,
SOX11, GPC5, GAPVD1, ARHGEF4, HSPA1B, HOXC12, RAD51, XRCC2, SSU72, RASSF6, RECQL, IGLV7-43, GPR61, MAD1L1, KLRC1, IGKV1D-42, DNAJB1, DLX2, DYNC1I2, CAPN7, PRMT5, IL22RA1, MS4A6A, SLC41A2, NUF2,
ZMYM4, RPL34, SOX12, SREK1, C20orf144, CYB5B, PEBP1, RGS13, CNTLN, GNG7, C4B, MOB3B, TBC1D9, NKAIN2, AP3M2, NDRG3, WNT16, ZNF7, SFMBT2, FCRLA, STX1A, H3C13, H3C14, H3C15, RPS3,
SPAST, SETMAR, ATRX, DDR1, FSCN3, MTHFS, ST8SIA6, PIK3CA, PTPN18, S100A10, HDGFL3, GAB2, GALNT12, POLH, MAPKAP1, FSCN2, PHLPP2, TNXA, TNXB, MET, BRIP1, PLCD3, EP300, SUZ12, NCR1,
DLAT, CDKN2B, TBCB, HMBS, SCD5, ID3, STX1B, NT5C2, HAVCR2, ANKS1B, ANKRD26, BIK, WASF2, PIGY, FCAMR, TMEM176A, ATN1, MYO5A, SPRYD3, H2AC8, H2AC4, MIR148B, SIGLEC10, DNAH14, DNAH12,
MPLKIP, NCDN, LTA4H, USP17L2, ASCC3, SORBS1, TNFRSF13C, WDR48, AXIN1, ST6GAL2, FKBP1A, DNAJB11, MORC4, SIK2, CHST7, COLEC10, DIS3, CXCL14, DIDO1, VAV3, MS4A8, FOXN2, VPREB1, ECH1, RFXAP,
ITPR3, CCDC88C, B3GNT3, CXCL16, BOP1, TSEN54, USP15, ZFP36L2, WIPF1, IFT172, PLXNB3, BTN3A1, BAIAP2, TMBIM4, HOXD4, TTBK2, B3GALNT1, TMEM176B, HRK, FAU, DNAH5, XRCC3, MINK1, GPC2, NSMCE2,
BCCIP, MIR223, MIR96, HBB, KIR3DL3, CETN3, SRPK2, DDX6, LONP1, SMYD3, LDHAL6B, CDK7, S1PR2, TCIM, SLC41A1, LIG1, BATF, SGPL1, MAPK11, POLE, STAG3, TNFSF14, FLOT2, HLA-DPA1, PSIP1,
SECTM1, FCRLB, RIPK2, FANCM, CRTC2, IFNA13, KDM5C, ALX3, IKZF3, ABCA6, KANK1, NAPG, PNMA1, PVR, SLC5A8, PDE12, LIF, CEACAM3, GMDS, SCD, ATP5F1E, PIK3R1, FCSK, ORC3, IL18R1,
KIF3A, CCDC112, DNAH9, HSPA1A, ITPR2, NUP155, KMT5B, EBNA1BP2, CDC23, CDKN2C, GPR137B, SMC6, CCNE2, MLF1, ARHGEF28, G0S2, DLEU2L, NPB, ELP3, HDAC11, GLRA1, UBE2T, SMC5, TRIB1, POLD1,
DYNC1LI1, RALB, BLOC1S2, LDHAL6A, PNKP, APOBEC2, MUS81, GPC6, CERS5, CFB, HOXC6, NFKBID, IFITM1, KAT2A, TAF15, POLI, DYNC1H1, BCL11B, NCF2, DDX21, PEX3, HLA-DMB, LIG4, TAPBP, CTTN,
LHX9, CKS1B, BCL11A, DVL2, FANCI, GBX1, ZFP36L1, MCM5, MAGT1, CYFIP2, GTSE1, HOXD10, RAD50, POU2F1, PRODH, KCNK10, CORO1C, DFFB, KIF5B, CORO1A, NUBPL, CDK5RAP2, HTRA2, CYB5R5, KPNA3,
TRAF2, AHI1, TEC, SENP3, UIMC1, PSMB4, APC2, RECQL5, RAB23, PTPRK, CETN2, KIFAP3, KIF11, WEE1, EHD4, EPHB2, ID2, MAP4K5, AKAP17A, CYB5R4, QTRT1, ELK3, AKAP13, RFX1, ERAP2,
KIR2DL1, PLD3, TARS1, PDCD1, APPL1, HOXA11, POU2F2, S1PR1, DCAF1, CDC5L, PRMT2, TNFAIP8, CYB5R1, MVP, SSX1, IGF2BP3, NEGR1, MIR130B, MSMB, CYB5R2, IPO5, NRG4, FKBP1C, SEMG1, AK2,
PRSS1, YES1, B4GALNT1, TMPRSS15, CERS6, CCL19, GOLIM4, PSMB10, RING1, TDP1, MSH3, LOXL3, TOPBP1, H1-2, RETREG1, WNT3, DDX24, LRP12, TPPP, BANK1, NGDN, ALPI, USP1, PTPRCAP, SEPTIN9,
SMC1A, S100A11, CYBB, HOXD8, STEAP3, CDC7, TAL1, MDFI, LDHC, GZMK, TNPO3, LOXL4, GDF1, APBA1, RC3H1, PHGDH, PLVAP, NCF1C, PAICS, DVL3, FREM1, BCL7C, EIF4G1, FZD6, APBB1IP,
SEL1L, TDO2, FEN1, PRRC2A, GIPC2, PFKFB4, MDK, GRAP2, TIGAR, PLAA, GPX7, CDK18, SKP1, RASA1, DLEC1, MFHAS1, ARHGAP44, SUMO2, EXOSC9, KLHL27, TYR, HSPA14, MTF1, KCNG1, S1PR4,
STAT4, ST8SIA1, LRPPRC, ARHGEF1, PRKCH, HCLS1, STRBP, SLC20A2, NCF1, MTDH, XCL1, RNPEP, NSG2, DEFB105B, SRSF3, FZR1, OSM, PPIG, CD177, BCL2L10, IL22, CYP2B6, TRIM44, ZNF804A, MIXL1,
KNL1, IL4I1, KCP, F10, SOCS6, CPQ, FABP9, ST8SIA2, ATG3, RPL3, RPL30, DOCK2, IL2RB, SLC17A5, ASPA, MAP6, RANGAP1, CPD, NEBL, UBE2N, MCPH1, CNTFR, RANBP1, P2RX3, HES1,
TINF2, ZEB1, INCENP, RANBP2, TRAF6, H1-3, PRKD1, RXRG, TFCP2, LY6E, HNRNPL, RBMS2, MCM8, DOCK5, LARS1, EVPL, CPM, HAX1, NECTIN2, POT1, SEPTIN4, SCGB1A1, RASGRP3, RPTOR, CD274,
GHR, IL21, AK5, PARP2, GCNT4, GNPDA1, ATP6V0A2, NDEL1, SDC4, GATM, GDF7, NUP153, SP3, STK25, NMS, VASH2, REXO1L1P, BNIP3L, LDHA, RBSN
